Organism: Homo sapiens
Source: Enrichr library Descartes Cell Types and Tissue 2021
Set type: marker genes of a cell type
Resource: https://descartes.brotmanbaty.org/bbi/human-gene-expression-during-development/

Genes (200):
ABCB10, ABCB5, ABCB6, ABCC13, ACHE, ACSL6, ADH1A, AEN, AHSP, ALAD, ALAS2, AMMECR1, ANK1, ANKLE1, ANKRD9, APOA4, APOC3, ARG1, ARL4A, ARRDC2, ART4, ATG14, AURKA, BLVRB, BPGM,
BSG, C11orf91, CA8, CAT, CCNE1, CD46P1, CDC20P1, CFAP44-AS1, COX6CP1, CPB1, CPOX, CR1L, CROCCP2, CTSE, CYP4A22-AS1, DCAF12, DHRS13, DIPK1C, DPF3, DRD3, DYRK3, EIF2S3B, EIF5AP2, EPB42, EPOR,
ERMAP, ESPN, FAM201A, FAM229A, FBXO9, FECH, FHDC1, FKBP8, FLACC1, FMR1NB, FTLP3, GALNT5, GCLC, GFI1B, GLRX5, GYPA, GYPB, GYPE, H2AC12, HAGH, HARBI1, HBA1, HBA2, HBB, HBE1,
HBG1, HBG2, HBM, HBQ1, HBZ, HEMGN, HLA-F-AS1, HMBS, HMGN1P8, ICAM4, IFIT1B, IL22RA2, IL40, KLC3, KLF1, KLK1, KRT1, MAP2K3, MARCHF3, MARCHF8, MICAL2, MIR144, MIR624, MT1L, MTND5P2,
MYL4, MYT1, NAA11, NARF, NATD1, NCEH1, NCOA4, NFE2, NREP-AS1, NT5DC4, OSBP2, PAQR9, PHOSPHO1, PIGQ, PIP5K1B, PPME1, PPOX, PRDX2, QSOX2, RAC1P2, RBMY1J, RBPJL, RELN, RFESD, RGS6,
RHCE, RHD, RN7SL574P, RN7SL655P, RNF123, RNF224, RNU5E-3P, RNU7-107P, RPL34P1, RPL34P33, RSAD2, RUNDC3A, SACK1D, SBF2-AS1, SCARNA14, SEC14L4, SELENBP1, SLC14A1, SLC22A4, SLC25A37, SLC25A39, SLC25A48, SLC2A1, SLC2A1-DT, SLC30A10,
SLC36A1, SLC43A1, SLC4A1, SLC6A8, SLC6A9, SLC7A11-AS1, SLFN14, SMIM1, SMIM5, SNCA, SNORA79, SNOU13, SNX22, SOX6, SPMAP2L, SPTA1, SPTB, SUCLA2, TANGO2, TBC1D22B, TBCEL, TCEA1P2, TCP11L2, TDH, TENT5C,
TERC, TESC, TF, TFR2, TLCD4, TMCC2, TMEM63B, TMEM81, TMOD1, TRAK2, TRIM10, TRIM58, TSPAN5, TSPO2, TUNAR, UBAC1, UBE2O, UBR2, UGT1A10, UROS, USP12-AS1, XPO7, Y RNA, YOD1, YPEL4

Gene set: Erythroblasts in Kidney
